Organism: Macaca mulatta
Source: Gene Ontology annotations
Aspect: biological process
Evidence codes: IBA biological aspect of ancestor; IEA electronic annotation; ISS sequence or structural similarity

Genes annotated directly (2):
- BAX (BCL2 associated X, apoptosis regulator): involved in, IEA; IBA; ISS
- BAK1 (BCL2 antagonist/killer 1): involved in, IEA; IBA

Genes annotated directly: involved in, IEA (4):
SFN GGCT PMAIP1 BID

Genes annotated directly: involved in, IBA (5):
- BCL2A1 (BCL2 related protein A1)
- BBC3 (BCL2 binding component 3)
- LOC713572
- BCL2L10 (BCL2 like 10)
- MCL1 (MCL1 apoptosis regulator, BCL2 family member)

Genes annotated directly: involved in, IBA; IEA (4):
- LOC114675515
- BCL2L1 (BCL2 like 1)
- BOK (BCL2 family apoptosis regulator BOK)
- BCL2 (BCL2 apoptosis regulator)

GO term: release of cytochrome c from mitochondria
The process that results in the movement of cytochrome c from the mitochondrial intermembrane space into the cytosol, which is part of the apoptotic signaling pathway and leads to caspase activation.
Identifier: GO:0001836
Parent terms: is a apoptotic mitochondrial changes; part of apoptotic signaling pathway
